GO term: enteric nervous system development
Species: Xenopus tropicalis
Database: Gene Ontology annotations
Description: The process whose specific outcome is the progression of the enteric nervous system over time, from its formation to the mature structure. The enteric nervous system is composed of two ganglionated neural plexuses in the gut wall which form one of the three major divisions of the autonomic nervous system. The enteric nervous system innervates the gastrointestinal tract, the pancreas, and the gallbladder. It contains sensory neurons, interneurons, and motor neurons. Thus the circuitry can autonomously sense the tension and the chemical environment in the gut and regulate blood vessel tone, motility, secretions, and fluid transport. The system is itself governed by the central nervous system and receives both parasympathetic and sympathetic innervation.
Identifier: GO:0048484
Parent terms: is a system development; is a animal gross anatomical part developmental process; part of autonomic nervous system development
Aspect: biological process
Evidence codes: IBA biological aspect of ancestor; IEA electronic annotation; IMP mutant phenotype

Genes annotated directly (8):
- sox10 (SRY-box 10): involved in, IBA
- scn2a (sodium channel, voltage gated, type II alpha subunit): acts upstream of or within, IMP PMID:40050271
- chd8 (chromodomain helicase DNA binding protein 8): acts upstream of or within, IMP PMID:40050271
- phox2b (paired like homeobox 2B): involved in, IBA
- chd2 (chromodomain helicase DNA binding protein 2): acts upstream of or within, IMP PMID:40050271
- syngap1 (synaptic Ras GTPase activating protein 1): acts upstream of or within, IMP PMID:40050271
- dyrk1a (dual specificity tyrosine-(Y)-phosphorylation regulated kinase 1A): acts upstream of or within, IMP PMID:40050271
- sox8 (SRY-box 8): involved in, IBA

Genes annotated directly: acts upstream of or within, IEA (4):
ednra, phactr4, ednrb2, ednrb
